microRNA set: GO0016584 nucleosome positioning
Species: Mus musculus
Database: miEAA, miRWalk GO mature

microRNAs (6):
- mmu-miR-30e-5p
- mmu-miR-297a-5p
- mmu-miR-122-5p
- mmu-mir-100
- mmu-miR-17-5p
- mmu-miR-362-5p
